# GDP-dissociation inhibitor activity

Organism: Sus scrofa
Source: Gene Ontology annotations
Aspect: molecular function
Evidence codes: IBA biological aspect of ancestor; IEA electronic annotation; ISS sequence or structural similarity

Prevents the dissociation of GDP from a GTPase, thereby preventing GTP from binding.

Genes annotated directly (6):
- EIF5 (eukaryotic translation initiation factor 5): enables, IBA
- GPSM1 (G protein signaling modulator 1): enables, IBA
- GPSM2 (G protein signaling modulator 2): enables, IBA; IEA
- I3LLC8: enables, IBA
- NGB (neuroglobin): enables, ISS; IEA
- SH3BP4 (SH3 domain binding protein 4): enables, IBA; IEA

Genes annotated directly: enables, IEA (8):
CHML, CCDC88A, GDI1, CHM, ARHGDIG, SESN2, RGS14, GDI2

Further genes annotated to more specific terms (2):
- ARHGDIA (Rho GDP dissociation inhibitor alpha)
- ARHGDIB (Rho GDP dissociation inhibitor beta)

Identifier: GO:0005092
Synonyms: GDI
Parent terms: is a GTPase regulator activity
Child terms with annotated genes: Rab GDP-dissociation inhibitor activity (2); Rho GDP-dissociation inhibitor activity (3)
